Organism: Dictyostelium discoideum
Source: Gene Ontology annotations
Aspect: molecular function
Evidence codes: IEA electronic annotation

Genes annotated directly (3):
- acmsd (aminocarboxymuconate-semialdehyde decarboxylase): enables, IEA
- coq4 (coenzyme Q biosynthesis protein): enables, IEA
- mvd (diphosphomevalonate decarboxylase): enables, IEA

Further genes annotated to more specific terms (22):
DDB_G0271904, DDB_G0287723, DDB_G0290089, DDB_G0292748, DDB_G0276503, odc, ddcB, gadB, pyr56, hemE, ddcA, fahd1, DDB_G0282903, DDB_G0289551, pckA, amd1, DDB_G0290857, purC/E, gadA, ppcdc, malA, DDB_G0282337

GO term: carboxy-lyase activity
Catalysis of the nonhydrolytic addition or removal of a carboxyl group to or from a compound.
Identifier: GO:0016831
Synonyms: decarboxylase activity
Parent terms: is a carbon-carbon lyase activity
Child terms with annotated genes: aminocarboxymuconate-semialdehyde decarboxylase activity (1); adenosylmethionine decarboxylase activity (1); diphosphomevalonate decarboxylase activity (1); glutamate decarboxylase activity (2); ornithine decarboxylase activity (1); orotidine-5'-phosphate decarboxylase activity (1); phosphatidylserine decarboxylase activity (3); phosphoenolpyruvate carboxykinase activity (4); phosphopantothenoylcysteine decarboxylase activity (2); phosphoribosylaminoimidazole carboxylase activity (1); uroporphyrinogen decarboxylase activity (1); gamma-glutamyl carboxylase activity (1); diaminopimelate decarboxylase activity (2); oxaloacetate decarboxylase activity (2); malonyl-CoA decarboxylase activity (1); 4-hydroxy-3-methoxy-5-polyprenylbenzoate decarboxylase activity (1)
